Organism: Homo sapiens
Source: Harmonizome dataset CCLE Cell Line Gene Expression Profiles
Set type: cell line
Association: gene-cell line associations by differential expression of gene across cell lines
Measurement: gene expression by microarray

High expression (630):
OOEP, SLC19A4P, AGO1, DNAAF5, CTRL, ATP1B4, LOC339166, ZIM3, STARD6, ELOA, TFRC, ZNF586, P2RY4, LOC100128993, ZNF208, BRDT, CASKIN1, SPESP1, DNAAF1, LOC100130452, HPDL, CYBC1, KLHDC4, RPP14, UHMK1,
JPH3, APOBEC4, GALNT18, SPP2, MS4A5, KTI12, TAAR2, IL12A, TEX11, ZBTB40, TSPYL6, CD160, ZNF876P, IL6ST, ELL, FASTKD1, TEX19, LINC00901, KRTAP4-6, PTCD2, PPIH, EIF5, HPYR1, OTUD5, ARHGEF15,
GYG1, DCAF4L1, TAS2R7, SEBOX, LOC284933, INSL6, TYRO3, OR1J4, PRRG3, PGK2, LOC729173, FCRL5, THPO, IGLV3-1, LOC100505727, SRGAP3-AS2, GLB1L3, LILRP2, MC1R, LYZL6, OR51I1, DNAAF6, FER1L5, OR14J1, RORA,
COX10, MC2R, TEX13B, SFXN4, AGRP, WARS1, WDR18, ASPG, ZNF750, DCPS, FOXH1, EFHC2, CFAP107, PRSS55, VCF1, DKFZP434A062, TXNL4B, STOML3, PIK3CG, SETMAR, SLC38A5, CCNK, ZNF835, C5orf47, TAS1R2,
IRF4, EIF2B3, ZNF257, CCDC116, SRP68, SPTY2D1, C5orf58, RNF213, PSMD12, FTHL17, KCNK13, FIGNL1, FLCN, MRPS15, PPP1R2, SPATA19, SPINK2, SETDB2, NDUFAF1, PDHB, ZYG11A, TOR3A, DCC, PMCHL1, RGS8,
SNORA61, ZFP42, HMGN5, LOC100505711, TUBA3C, ZNF541, UTP4, NPM1, KRTAP11-1, PDIA2, GPATCH2, CGREF1, H1-4, NAA11, DUS2, RFT1, OR1Q1, ADAMTS20, JARID2-AS1, TRAV16, PNLIPRP1, TRIM50, PCDHGA9, ADM5, WDR53,
APOOL, TMPRSS11B, PRDM1, PQBP1, LINC00309, SAR1B, IGHV4-31, PRDM8, PRSS58, DEFB129, FMR1NB, SELPLG, HMGB4, BMP8B, RNF148, RPGRIP1, SSTR3, LINC00485, ANKRD16, LINC00290, MYCBPAP, INS, ZMYM6, SH2D6, GLDC,
TAT, GMNC, FAM217A, PROK2, LRRC37A5P, GALP, UTP3, TSSK1B, HIBCH, LINC00550, PHC3, COA7, SNORD104, DSCR4, CFAP74, CEP128, TADA2B, SPATA31E1, EXOSC4, DISP3, FAM47B, GNL2, HTR1B, HDIP1, UTP11,
PABPC4, CCR2, LOC100506274, IL10, LHCGR, CMTM8, SDHB, USP3, IL17F, FGF16, SLC47A1, SNAP47, CRX, ZNF593, TOE1, ZNF101, PRPSAP1, CYLC2, UFL1, NUP210L, AGTR2, GHSR, IKZF3, DNMT3B, IL18RAP,
GALR2, GPR171, HELB, FBP1, AFF1, PLAAT2, LINC00445, CRNN, CCDC181, MGC12916, TUFM, PRB4, CCDC88C, PROP1, ISG20, ATP5MJ, CXCR1, ALG5, SIGLECL1, AVL9, TRAPPC3, LOC100505878, PCYT1A, MRPL55, LOC145845,
P2RY6, ANKAR, LOC339685, AIM2, PPIE, METTL21EP, CNGB3, CCDC34, DNAH10, NUP210P1, TENT5C, MGC15885, USB1, NIN, THRAP3, SIRAL1, CCDC54, ANP32CP, UTS2R, OR10A5, UBE2G1, C18ORF21, PIM2, PDK1, TMEM207,
GPATCH3, MAP10, CCDC42, ATP11B, EIF2D, VENTX, TEX38, LOC285423, FASN, MEI1, ZNF778, LSM10, YTHDF2, NMD3, MAPKBP1, RBP3, C1orf50, MFSD11, LOC151121, TEX26, GPHB5, HAPLN2, DDX28, GRM7, CLDN17,
CC2D2B, SPMIP2, TRAV21, SNHG14, CD28, GABRG3, TIMM17A, LOC100506107, IGLV7-43, LORICRIN, ASB16, TMC1, HSD17B10, C8orf33, DNAI2, LOC100652911, ACD, KCNE5, B4GALT3, C3orf52, TCEANC2, PHYHIP, ERN1, ITGB1BP2, EXOSC1,
SLC7A13, BTG4, CCNC, RAB33A, FAM209A, SNHG12, TSNAXIP1, DPPA4, BUD23, FBXO40, SDE2, ZNF695, CYB5R4, TXNDC11, LOC100131655, OR8B2, CARNMT1, RGS16, TMEM277P, GRIK1-AS2, PSMB4, LAG3, CHST12, SYCE1, NAXE,
MOS, LOC440704, CORIN, MTERF4, MMP21, RNF215, TRAV10, ATP6V0B, LENEP, IL2RB, LOC284661, MRGPRX2, CPB1, TRMT44, JSRP1, POLN, TSPEAR, OXLD1, UBALD2, LOC100128554, BPNT1, SSX1, JTB, ZNF207, OR4D1,
IKZF5, SNORA68, EIF2B5, INTS12, SMC1B, DENND2C, ZNF675, GEMIN7, ADSL, OR8D2, DEFB119, INHBC, GPRIN3, HORMAD1, RHD, CHRD, NAIF1, USP29, CRHR1, NOAZFP, GATM, CASP10, GYS2, LETM1, MOBP,
ROR2, AMPD1, OGFOD1, WDR43, LOC284395, NR6A1, DIRAS3, SMNDC1, CUL1, TSSK3, LBX1, ZNF485, LONP2, CST9L, LTK, USP16, GRSF1, EZHIP, TKFC, HPSE2, S100G, PRLHR, TACO1, NODAL, C11orf65,
MYH8, TBX21, ARSF, FSAF1, ANKRD30A, LOC286178, SNX18, ARIH2, NUDT21, OR3A3, PACSIN1, CPT2, SLC16A10, NDN, FCN1, USP2, OR2L1P, HGC6.3, NOB1, ZNF570, LOC400794, FAM151A, NOVA2, TIMM17B, CLXN,
PSTK, TKTL1, PAGE1, ACTL8, DOK2, LRRC39, EIF3I, EYA3, CCDC163, LRBA, OPALIN, YWHAH-AS1, LOC100507654, PSMB10, TAS2R39, DRC9, DTHD1, PGK1, C11orf16, DHX9, TPO, TECTB, TAAR9, FCRL4, SPATS2,
RTL9, PPP4R2, GBA3, MMP27, MRPL22, STX11, ZNF669, PRG4, DRC3, FOXJ1, NR1I3, KANSL1, KERA, MANEA, LOC100505658, TTLL11, LOC646268, NPY2R, SLC9A2, TTLL10, P2RX6, HBE1, IL22, LDHAL6A, OR51B4,
LOC441601, SAGE1, LECT2, LRRC46, PLAGL2, FES, KLHL12, ASB10, RPS14, CPEB3, POLR1C, SPATC1L, KARS1, PDHA1, MRRF, SUN5, NHLH1, SPATA46, OR4N4, SAXO6, AUP1, CES3, FARSB, SSX3, SDF2L1,
APOB, ZNF138, FAM170A, LOC100506175, ARF1, SMPD3, WNT11, SERPINI2, MAGOH, TRIM40, DCD, C17orf58, KLK4, LOC100506403, KNG1, PPCDC, LIPI, RSRC1, SLC26A7, C1QA, ALAS2, DDX24, DHDDS, PKN3, CIMAP1C,
OR10C1, GCDH, TMUB1, FAM227B, FGF10, CD320, IMPG2, NPFFR2, AGXT2, CYP21A2, PAX4, CLCC1, TP53AIP1, UCP1, ARPC5L, ASCL3, PP2D1, RNF212, SPCS3, MAPK6, FAM174C, ATOSA, CD247, SLC22A24, CCDC17,
PLAC4, LOC200772, CYP11B1, TTTY5, PSMD6, MARCHF5, TGFBR3, KLF13, MTO1, TPH1, LINC00163, LOC100289092, CCDC88A, DUSP21, SYNDIG1L, SHCBP1, PRSS21, LINC00466, AFM, MIX23, CPLANE2, RNF157, GLRX5, DEFA6, POLR3K,
MAGEA4, ASB11, SPRR4, GRM3, ABCC12, POLR3B, PTP4A3, EPB41L2, SLC22A7, SEL1L2, MRPL9, KLK14, PRDM13, OR51B2, CASP5, UPF3A, ZC2HC1B, MMP26, CCDC63, LIN28B, UNC13C, POU5F2, SEC24A, PPID, LOC100130815,
TSGA13, ZNF114, JMJD4, TUT7, SLC13A5

Low expression (161):
AGO2, CDV3, LRRFIP1, RNF216, BRD3, ZNF579, TMEM181, THEM6, NCK1, CUX1, MARCHF6, FBXW2, NIPA1, IFNGR2, MAPK1, PRXL2B, PANK1, CTBP2, C6orf89, ARHGAP17, IL10RB, VPS37B, MOSMO, WDR5B, TMUB2,
DEK, TGIF1, ACSL1, ARHGAP35, PARP12, GSE1, MECP2, SEPTIN9, KIFBP, MFHAS1, LRP11, MAP4K4, CBLB, BRD3OS, TENT4A, NUB1, NRBP2, GPX4, CCDC92, SKI, BCL9L, ADAM9, ZNRF3, ZMYM1, EXOC3-AS1,
FADS3, TUBB2A, LOC389906, DUSP22, FAM234A, INPP5A, LYSMD2, USP6NL, PPDPF, TLCD3A, PACS1, CYTH2, BOD1, UBAC2, MTCH1, EIF4G3, STAT5A, CDC73, RAI1, CTSB, CSNK1E, ESYT2, CCDC127, BCL2L2, GNA12,
PTTG1IP, PHF1, PRKAG2, RBM4B, PGLS, ZCCHC2, UBE2W, DNAJC27-AS1, SPAG9, GMPR2, MNS1, PPP2R3B, H1-0, FAM219B, APH1B, CDCA7, TNFAIP1, PRXL2C, REG3G, LIN28A, SRD5A1, TNFRSF1A, GRAMD4, NFIC, TCF7L2,
ZSCAN31, CDK2AP1, DLGAP4, PDCD6, TLE5, EXOC3, TRIO, NUDCD3, PRKCE, SGPP1, PDLIM7, RAB15, SOCS5, BTBD2, ZBED8, C5orf24, DYNLT1, APPL2, GNA11, TUBGCP2, FLNB, SLC35F5, RIPOR1, CCNG2, RNF41,
ZBED1, CLDND1, PLLP, CYFIP1, UBR2, PDE7A, PPP1R26, DTX3L, SUGCT, ACVR1B, PCMTD1, LITAF, PMAIP1, GDI1, EPHA3, RXRA, ZBTB10, GPD2, ASAP2, HDAC4, ABL1, HK1, APOBEC3B, MOB2, GATC,
CD99, PARP14, CLCN7, VEGFB, KRCC1, ZNF594, CEP72, B4GALNT2, DNASE1L1, APOBEC3F, LOC152225

Gene set: A3KAW
